ADCK1 (aarF domain containing kinase 1)
Homo sapiens, KEA3, STRING library

Content: functional partners from STRING

Associated proteins (285):
FIG4, PDE4B, NDUFA9, SLC9C1, PDP1, DMTN, PDSS2, C1QBP, TSPAN13, ATP2A3, FDPS, COX10, CDK13, SLC9A8, MAK, ABCF3, NR2F2, DLST, SLIRP-OT1, NAP1L4, CDC42BPA, MORN2, CARS1, NNT, MAP3K14,
STMN3, KMO, PRKAR2A, MLYCD, GABRG1, PAN3, SLIRP, NEK9, HOXA10, CTDP1, RPS16, VRK2, VPS13D, CHCHD3, SERHL2, TP53RK, ACYP1, COQ7, ALAD, SCAF4, ACVR1, NOXRED1, MAP2K2, SLC37A3, MYO5B,
DMRTA2, MC3R, AAAS, MSRB3, VPS13A, SPTA1, IMMT, ACP6, TMED8, ARAF, VWA2, SLC67A1, AMD1, DNPEP, CAMK2D, TMEM132C, SAMD15, SLC9A6, ATF2, PDE4DIP, PDK2, MAP3K21, DDR1, CHEK2, ATP5PO,
SLC9A7, RYR1, PIK3C3, PDE4D, PISD, MAP3K1, TESK1, PTK6, HGD, ADCY10, RPL35A, UBE2W, DDX60, MDN1, DLK1, COQ8B, CHD7, PDK3, VWA8, UROD, APRT, PNPLA6, STK24, NLN, FRK,
PPCS, DNASE2B, CDKL3, ARL6IP5, DGKA, AIRIM, MAGI3, TOX2, COQ5, WNK1, TTC12, STAMBP, SSH2, DDX60L, MTX1, UAP1, PRKCD, TMTC3, CYB5R3, COQ6, ABHD6, GABRR2, TMC3, ALKBH8, LIPT2,
MTCH2, TSR1, VIPAS39, RIOK2, TLK2, STK17A, ABCF2, HGH1, COQ10B, DUT, CNBD2, PRKAR2B, RIOK1, PHLDA2, ABCF1, PKN3, SLC25A6, OSBPL8, ZDBF2, PIK3CD, DAPK3, PDLIM7, SQLE, SDR39U1, SMC3,
MEX3B, DCLK2, PMPCB, MAP3K10, NME4, ISM2, SLC9A9, DNAH6, INPP1, CD53, UMPS, OSBPL5, MAP2K1, STOML2, CREB5, PITRM1, DNAJC6, PRKAR1B, TPP2, MRPS31, ACYP2, ADCK2, HMBS, DGKG, SCYL2,
DGKB, PNPLA7, OPA3, DMPK, PRKAR1A, DGKE, GGPS1, UNK, NR2F1, PI4KB, PASK, GNAI2, SMTNL1, CILK1, CYB5R4, GALK2, DGKQ, PDK1, SOX5, PNPO, TPI1, MAP2K5, PRELID1, DDHD2, CAMK2G,
PRKG2, BRAF, SEC23IP, COQ9, CARS2, FBXO7, GMPS, COQ2, KMT5A, CDK14, SCAF8, DGKI, THOP1, BCKDK, AGL, VPS13B, UBASH3B, RNASEL, COL8A1, DARS2, CDK12, CFAP418, CHCHD2, CPOX, TOMM5,
HDDC3, PRKG1, FBXL2, CDC42BPB, FBN2, AHSA1, EPHA2, DAP, CSNK2A1, FECH, KIF6, COQ10A, FDXR, ECH1, CEP15, MARK2, TRMU, PDP2, COQ8A, MAP3K12, POMK, PREPL, PPCDC, DGKZ, NPY2R,
MRI1, SLC50A1, CDC14B, PI4KA, ABL1, FREM2, MIPEP, DDHD1, PDK4, SLC2A14, ALKBH1, MYO1B, COQ3, VRK1, ZNF608, JMJD7, NDUFB6, CTU1, NIF3L1, HASPIN, CDK4, DAPK1, VPS13C, EPRS1, UAP1L1,
CMBL, PTPRK, SNW1, ATP5PD, SPTLC2, PTPRF, PDSS1, NEIL3, COQ4, FMN2
